Organism: Homo sapiens
Source: Harmonizome dataset HPO Gene-Disease Associations
Set type: phenotype
Association: gene-phenotype associations by mapping disease genes to disease phenotypes
Measurement: association by data aggregation

Genes (495):
A2ML1, AAAS, ABCA4, ABCC9, ABHD12, ABHD5, ACO2, ACOX1, ACTB, ACTC1, ACTG1, ACTN2, ACVR1, ACY1, ADCY1, ADGRV1, ADK, AIFM1, ALG11, ALMS1, ANKH, ANOS1, AP1S2, ARHGEF6, ARID1B,
ARL2BP, ARL6, ASCL1, ATP1A2, ATP1A3, ATP6V0A4, ATP6V1B1, ATRX, BAG3, BAZ1B, BCAP31, BCOR, BCR, BCS1L, BEAN1, BEST1, BMP4, BRAF, BSND, BTD, BTRC, CA4, CACNA1A, CASK, CATSPER2,
CCBE1, CCDC50, CD151, CDH23, CDHR1, CDK5RAP2, CERKL, CFAP418, CHCHD10, CHD7, CHSY1, CIB2, CISD2, CLCNKA, CLCNKB, CLIP2, CLPP, CLRN1, CNGA1, CNGB1, COA5, COCH, COL11A1, COL11A2, COL2A1,
COL4A3, COL4A5, COL9A1, COL9A2, COL9A3, COQ2, COQ6, COX10, COX14, COX15, COX20, COX6B1, CRB1, CRKL, CRX, CRYAB, CSPP1, CSRP3, CTLA4, DCAF17, DCHS1, DES, DHCR7, DHDDS, DIABLO,
DIAPH1, DIAPH3, DLX5, DMD, DMP1, DNASE1L3, DNMT1, DOLK, DSG2, DSPP, DUSP6, DUX4, EBP, ECE1, EDN3, EDNRB, EFNB1, EFTUD2, ELN, EPG5, ERCC2, ERCC3, ERCC6, ERCC8, ESPN,
ESRRB, EYA1, EYA4, EYS, FAM161A, FAM20C, FASTKD2, FAT4, FBN1, FBXW4, FEZF1, FGF10, FGF17, FGF3, FGF8, FGFR1, FGFR2, FGFR3, FHL2, FKBP14, FKTN, FLNA, FLNB, FLRT3, FOXC1,
FOXI1, FOXRED1, FRG1, FSCN2, FTO, GABRD, GALE, GATA2, GATA3, GATAD1, GDF5, GDF6, GDNF, GFER, GJA1, GJB1, GJB2, GJB3, GJB6, GJC2, GLA, GLI3, GLYCTK, GMPPA, GMPPB,
GPSM2, GRHL2, GSDME, GTF2I, GTF2IRD1, GUCA1B, GUCY2D, HARS1, HARS2, HDAC4, HDAC8, HESX1, HGF, HLA-DPB1, HOXA1, HOXA11, HOXA2, HS6ST1, HSD17B10, HSD17B4, IDH3B, IDUA, IGBP1, IGF1, IL17RD,
ILDR1, IMPDH1, IMPG2, IRX5, KAT6B, KCNAB2, KCNE1, KCNJ10, KCNQ1, KDM6A, KIF7, KISS1R, KIZ, KLHL7, KMT2D, KRAS, L1CAM, LAMA4, LARS2, LDB3, LHFPL5, LHX3, LIMK1, LMX1B, LRAT,
LRP2, LRP4, LRP5, MAK, MAN2B1, MAPK1, MARVELD2, MBTPS2, MED12, MEOX1, MERTK, MFN2, MGAT2, MIR96, MITF, MOGS, MPZ, MT-CO1, MT-CO2, MT-CO3, MT-ND1, MT-ND4, MT-ND5, MT-ND6, MT-TE,
MT-TF, MT-TH, MT-TK, MT-TL1, MT-TP, MT-TQ, MT-TS1, MT-TS2, MT-TW, MYBPC3, MYH14, MYH6, MYH7, MYH9, MYO15A, MYO1A, MYO6, MYO7A, MYPN, NAGA, NDP, NDUFA1, NDUFA10, NDUFA11, NDUFA12,
NDUFA2, NDUFA9, NDUFAF1, NDUFAF2, NDUFAF3, NDUFAF4, NDUFAF5, NDUFAF6, NDUFB3, NDUFB9, NDUFS1, NDUFS2, NDUFS3, NDUFS4, NDUFS6, NDUFS7, NDUFS8, NDUFV1, NDUFV2, NEK2, NEU1, NEXN, NF2, NIPBL, NLRP12,
NLRP3, NOG, NR2E3, NR4A2, NRAS, NRL, NRTN, NSMF, NUBPL, OFD1, OPA1, OTOA, OTOF, OTX2, PAX1, PAX2, PAX3, PCARE, PCDH15, PCNT, PDE6A, PDE6B, PDE6G, PDK3, PDZD7,
PET100, PEX1, PEX10, PEX11B, PEX12, PEX13, PEX14, PEX16, PEX19, PEX2, PEX26, PEX3, PEX5, PEX6, PEX7, PGM3, PHOX2B, PHYH, PIGV, PIK3R1, PJVK, PLN, PMP22, PNPLA2, POLD1,
POLG, POMK, PORCN, POU3F4, PRCD, PRDM16, PRDM5, PROK2, PROKR2, PROM1, PRPF3, PRPF31, PRPF4, PRPF6, PRPF8, PRPH2, PRPS1, PRRT2, PRTN3, PSEN1, PSEN2, PTDSS1, PTH1R, PTPN11, PTPN22,
RAB23, RAB40AL, RAD21, RAF1, RBM20, RBM8A, RBP3, RDH12, RDX, RET, RFC2, RGR, RHO, RIT1, RLBP1, RNASET2, ROBO3, ROM1, RP1, RP2, RP9, RPE65, RPGR, RPS6KA3, SAG,
SALL1, SALL4, SBF2, SCN1A, SCN5A, SDHA, SEM1, SEMA3A, SEMA3E, SEMA4A, SERAC1, SETBP1, SGCD, SIX1, SKI, SLC17A8, SLC19A2, SLC25A4, SLC26A4, SLC26A5, SLC29A3, SLC4A11, SLC52A2, SLC52A3, SLC7A14,
SMC1A, SMC3, SMCHD1, SMPX, SNAI2, SNAP29, SNRNP200, SOS1, SOST, SOX10, SOX2, SOX3, SPATA7, SPRY4, SPTLC1, STRC, SUCLA2, SUMF1, SURF1, SYNE4, TACO1, TACR3, TAFAZZIN, TBC1D24, TBL2,
TBX22, TCAP, TECTA, TFAP2A, THRB, TIMM8A, TMC1, TMPO, TMPRSS3, TNNC1, TNNI3, TNNT2, TOPORS, TP63, TPM1, TPRN, TRIOBP, TRPV3, TRPV4, TSPEAR, TTC8, TTN, TUB, TULP1, TWIST1,
TXNRD2, TYMP, UBR1, USH1C, USH1G, USH2A, VCL, VHL, VIPAS39, VPS13B, VPS33B, WDR11, WFS1, WHRN, WNT10B, XPA, XPNPEP3, YAP1, ZNF469, ZNF513

Gene list: sensorineural hearing impairment
a form of hearing impairment due to a lesion of the auditory division of cranial nerve VIII or the inner ear (Mammalian Phenotype Ontology, MP_0006329)
Link: http://compbio.charite.de/hpoweb/showterm?id=HP:0000407
